Organism: Homo sapiens
Source: Enrichr library Orphanet Augmented 2021
Set type: genes associated with a disease
Resource: http://www.orphadata.org/

Genes (103):
ACAP2, ARFGEF1, ARID2, ASXL2, ATAD2B, ATF7IP, ATM, ATRX, ATXN7, BDP1, BIRC6, BPTF, BRD10, BRWD3, CASP8AP2, CENPC, CEP135, CEP350, CHD1, CREB1, DENND4C, DICER1, DMXL1, DNAJB14, DNAJC13,
EEA1, ELK4, ERBIN, ERCC6L2, FRYL, GINGF2, HELZ, INO80D, JMJD1C, KDM5A, KMT2C, LATS1, LTN1, MAP3K2, MED13, MGA, MYSM1, N4BP2, NCOA2, NFAT5, NIPBL, NPAT, OSBPL8, OTUD4, PBRM1,
PDS5A, PHC3, PHF3, PHIP, PIK3CA, PIKFYVE, PPP1R12A, RANBP2, RC3H1, RESF1, REST, RFX7, RIF1, ROCK1, SCAF11, SENP6, SETD2, SETX, SF3B1, SHPRH, SLK, SMC5, SMG1, SOS1, SOS2,
SP3, STAG1, STRN, TASOR, TMF1, TNKS2, TRIM33, TRIP11, TRIP12, TRPM7, UBR1, USF3, USP25, USP34, VPS13A, VPS13B, VPS13C, WAPL, WASHC4, XRN1, ZBED6, ZFC3H1, ZFX, ZNF148, ZNF292,
ZNF518A, ZNF644, ZNF654

Set: Hereditary gingival fibromatosis ORPHA:2024
